# Ccbe1

Organism: Mus musculus
Source: miEAA, NPInter mature

microRNAs (4):
mmu-miR-23b-3p, mmu-miR-23a-3p, mmu-miR-877-3p, mmu-miR-126a-5p
